Phenotype: dauer lifespan variant
Species: Caenorhabditis elegans
Database: WormBase phenotype annotations
Description: The life span of dauer-staged animals is either longer or shorter than that observed in control dauer animals.
Identifier: WBPhenotype:0001540
Parent terms: is a life span phenotype; is a dauer metabolism phenotype
Child terms with annotated genes: dauer lifespan shortened (5); dauer lifespan extended (621)
Further genes annotated only to more specific terms: 626

Genes whose perturbation gives this phenotype (1):
- daf-2 (Insulin-like receptor subunit beta;Protein kinase domain-containing protein;receptor protein-tyrosine kinase): (allele) WBPaper00042333
